Organism: Homo sapiens
Source: SynGO

Annotated genes (1):
- SPTBN2 (spectrin beta, non-erythrocytic 2): PMID 28576936 (intacttissue, cultneuron, em, confocal, antibody)

Synaptic term: postsynaptic spectrin-associated cytoskeleton
GO term: GO:0099189
